TD-0903
Homo sapiens, Probes & Drugs

Targets (4):
- JAK1 (Janus kinase 1): inhibitor; biochemical pActivity 10.2
- JAK2 (Janus kinase 2): inhibitor; biochemical pActivity 10.51
- JAK3 (Janus kinase 3): inhibitor; biochemical pActivity 10.2
- TYK2 (tyrosine kinase 2): inhibitor; biochemical pActivity 8.6
